diarrhea
Homo sapiens, Harmonizome dataset DISEASES Text-mining Gene-Disease Association Evidence Scores

A gastrointestinal system disease described as the condition of having frequent loose or liquid bowel movements. Acute diarrhea is a common cause of death in developing countries and the second most common cause of infant deaths worldwide. The loss of fluids through diarrhea can cause severe dehydration which is one cause of death in diarrhea sufferers. Along with water, sufferers also lose dangerous amounts of important salts, electrolytes, and other nutrients. There are at least four types of diarrhea: secretory diarrhea, osmotic diarrhea, motility-related diarrhea, and inflammatory diarrhea. (Human Disease Ontology, DOID_13250)

Set type: disease
Association: gene-disease associations from automated text-mining of biomedical literature
Measurement: association by text-mining

Genes (714):
ST8SIA2, STX2, LCT, CD79A, STX1A, CD4, SST, EGFR, HTR3A, SLC26A3, ATP4A, ATP12A, ALB, VIP, GAST, TOP1, MRPL58, SH2D3A, ALPG, ALPP, ALPL, SUMF2, UGT1A1, DPYD, CDAN1,
LTF, SH2D3C, CSHL1, GOT1, UGT1A6, GOT2, PPY, RNF112, SI, GUCY2C, FAM20C, ERBB2, CRP, TOX, CPE, ALLC, TYMS, PYY, NPR1, MLN, CSN1S1, PI3, PPT2, MYO5B, TAC1,
ZNF185, INS, GCG, SKIC3, CHGA, APOLD1, CFTR, OCLN, KRAS, MPO, TNF, CYP3A4, TTR, CALCA, LTB, IL2, TJP1, CAMP, SLC6A4, IGHV1-2, IFNA1, BCHE, SLC35A2, CELA1, F2,
CELA3B, CDH3, CCK, MME, SLC9A3, NRAS, USE1, GGT1, MGAM, KLK3, CLDN1, ADAMTS13, DLL1, ETHE1, FGF19, MTOR, HRAS, CLDN7, CSF3, FUT1, NTS, TMPRSS15, IKZF3, IFNA2, ACHE,
MGP, TPI1, TF, SLC39A4, PTGS2, PHB2, EPGN, UGT1A9, IL1B, STX1B, CTLA4, WASH7P, CXCL8, WASHC1, WASH6P, COMT, RPS19BP1, NHERF2, TFF3, TYMP, DNAH8, PPIG, MUC13, ESCO2, KSR1,
HTR4, SEMG1, UGT1A7, GUSB, PER1, MUC20, HRH2, SLC10A2, SHF, ITM2B, TPH1, NHERF4, IFI30, ABCC2, CPB2, CABIN1, EBF1, PIK3C2A, PDGFB, RET, SAR1B, LYZ, SLC9A8, POMC, SKIC2,
SLC26A6, PID1, KLB, MVK, FOXP3, NONO, IL10, F3, CDSN, ABCG2, PER2, UGT1A8, ACE, TSPO, KCNK2, SPINT2, CYGB, SERPINF2, CRH, LALBA, KDR, ABCB1, CAT, GIT2, FTH1,
VEGFA, LCK, SLC25A47, EPN2, PARP1, CCL20, FTL, DCLRE1C, EQTN, IGF1, HBG1, ALPI, OPRM1, CALM3, CALM2, MUC4, PDE4A, CALM1, ANPEP, NHERF1, NPY, CYP27A1, REN, GLP1R, NDUFS4,
NPS, DDC, SNX18, TREH, DPT, DNAJA1, ANKS1B, IL6, MEN1, CNR1, PTH, GIP, SAA1, FLNA, MUC2, DHFR, CSF2, UGT1A3, NOS2, HLA-C, CXCL1, IMPDH1, SRC, ERVW-1, DTX1,
HTR3E, NEUROG3, ANTXR2, JPT1, SLC12A4, LAP3, TRH, HP, SOD2, DPP4, CLDN4, UGT1A10, COLQ, HPR, C3, UGT1A5, KCNN4, SLC5A1, UGT1A4, CALCOCO2, CRHR1, PDZD11, NAAA, RAB3D, DHODH,
HSP90AA1, LY96, PIGR, PER3, AQP3, HSF4, ANO1, FOS, ATP8B1, PNLIP, CFB, PDZK1, FUT2, CXCL2, CEMP1, CD34, KNG1, MIMS2, VWF, CASP3, PRKG2, SLC26A5, AQP8, SYNRG, TRIM37,
SHANK2, PIDD1, HSPA4, SORBS2, CD248, SLCO1B1, PNN, CYP2C9, GCNA, FABP6, ENO2, TLR2, ZHX2, CD40LG, SETD1A, CD55, NPHS1, B2M, CLDN3, MYLK, NCAM2, PGF, AQP10, NR1H4, ERBB4,
PCSK1, GP2, SPSB1, BTK, TLR5, CYP2C19, RPS3, CES2, DIABLO, AKT1, CPB1, FLT3, PPCS, KIR2DL4, GPX5, NKTR, NCAM1, CD46, GPX4, CXCL3, MPI, SLC26A2, HEG1, OR4F29, GGT2P,
RNF25, CYP2A6, GPX1, PCYT1A, ICAM1, TLR4, CDC42, SLC26A8, MTTP, TACR2, CFH, MUC3A, UGT2B7, OPRK1, SELP, ARSI, GCC2, JUN, IGLV2-8, DCXR, OR6B2, ARMC9, GAL, FGFR4, GLB1,
PFN2, IL4, C8orf34, C1QTNF12, SERPING1, DGAT1, SACK1H, CLCA4, SLC35A3, PYGO1, B3GALNT1, DNASE1L1, APOB, NR1I2, RDH11, GPBAR1, MEFV, CD19, SERPINC1, SLC30A2, RAPGEF1, GUCA2B, B4GALT4, ERCC1, ADORA1,
BATF2, SEPTIN10, DMBX1, OXR1, ERBB3, CYP2C8, SLC50A1, SLC26A7, SYK, HLA-DRB4, MRAP, AVP, WDFY2, CYP2D7, P2RY4, IL1A, DNTT, CTSA, PITX1, GSE1, SELENOV, POLK, TNFSF15, CLCA2, CBLIF,
LPO, SRY, LCTL, CYP2D6, CDH1, AOX1, ACADS, CAV1, PRB3, BIN3, RAG2, UTP15, SYP, OR6C2, NDUFS3, KRR1, SLC30A5, TPRG1L, DAXX, UMPS, IL3, CD68, SIX3, MPIG6B, TP53,
PTEN, RTP1, ABCC4, LUM, NDUFS7, ESR1, GHRL, ITGAE, ASRGL1, SOCS7, ARAP2, ABO, CYLC2, GLS2, STX3, FN1, DKKL1, EID2B, IMPDH2, ADPRH, ODC1, GAS2, HAND1, ADAMTS2, ATP5PF,
EPN3, DTX3, CP, GRP, FGB, IGLL5, DERA, EPCAM, PEX10, DPEP1, RNGTT, GSTA3, CMBL, CDA, GNRH1, PRAMEF20, MLX, PYGB, A1BG, USP50, ZNF135, GCC1, PYGL, PPARG, OR5K1,
UPP1, NOD2, IL2RA, MLNR, ARRB1, ZNF77, NDUFA5, F2RL1, PNOC, USP32, IL1RN, MGLL, SLC12A8, MOGS, LPAR2, KCNMA1, ERMP1, KCNQ4, MYD88, TFRC, CNOT8, EIF2AK3, SRL, CLCA1, GIT1,
PYGM, OR10R2, GSTA2, FBXL20, USP9X, GSTA4, ADA, VPS72, LSR, STXBP2, GSTA1, ARX, CD1E, CD80, MB, HSFX2, HSFX1, SBDS, SLC7A7, PTGES, MAPK14, POLR1C, DAND5, CYP1A2, MFGE8,
TCN2, CARD17P, FBXO44, TNFRSF1B, SLCO2A1, ARIH2, QTMAN, DYNLRB1, HPN, MUC5B, RGMB, FGF1, DOCK8, AQP4, AFP, HTRA3, ARF6, PRAMEF6, TGFB1, HTR1A, MARS2, SLC19A3, CR1, AKTIP, METAP2,
HGS, NENF, DEFB4A, ACR, PLCD3, TOP3A, AP1M2, RECQL4, TNFRSF1A, RAB11A, KIT, GLA, DCAF5, PRF1, RBBP9, TAS1R2, SOS1, STPG1, STAT3, CCR5, POLI, IL11, PRRC2A, ACE2, CXCL5,
SHKBP1, CCL2, GPR161, SEBOX, PIK3CA, HSPD1, PDZRN3, ALK, HMCES, OR13F1, LCA10, SUCLG1, OR10T2, CCL1, CXCL17, AP2M1, NXPH1, RER1, MDH1, TNFRSF14, SLC25A16, IARS1, CD5, PGR, PPIB,
CGB3, CGB8, EEA1, FLT1, CXCL10, SLC9A5, THBD, PNP, TACR1, TNFRSF4, CSF1R, HDAC9, GPANK1, PDGFRB, HIBCH, CHIT1, L3MBTL1, ITGAM, ARHGAP15, FAAH, SRI, PLCG1, SLC51B, TNFAIP2, RBM25,
ECI2, ELOVL6, OR2H2, DPYS, NIT2, IFNGR1, EXOSC3, PRDM16, VCAM1, INTS11, NT5E, GART, NOD1, SMS, CXXC5, DPP6, GRHL1, UGCG, GNB1, DECR1, KIF16B, MTHFR, TMPRSS13, CD37, HMGCR,
FBLIM1, KRT9, ADCY2, MARS1, COX5A, HDAC11, DERL1, PRKG1, PRELP, TRIM44, GOPC, CD48, PARP14, CASD1, SUB1, TTK, MYO9B, TAMALIN, LARS1, GPR135, CFP, SYVN1, MYO6, CUTA, ALYREF,
BEST1, ADORA2B, MMD, FLOT1, KCNN3, CLDN11, SLC9A1, HAX1, TNFSF13B, FABP2, RAB8A, CALB1, CHEK1, BAX, MRPL49, KCNQ1, EMP1, CYP21A2, SSTR1, CXCL16, IL18, IL17A, PTAFR, PDE4D, SSTR5,
P4HB, NPPC, CHAT, NDUFB11, MAPK8, SGK1, MYO7A, SERPINA4, RUNX3, SSTR2, NR3C1, PTGIR, KLK1, NOG
